Organism: Homo sapiens
Source: GeneSigDB
Tissue: Lymphoma
Study organism: Human
Platform: affy_U133Plus2
Source paper: PMID 20215539, SuppTable2b1

Genes (48):
MSH6, TPD52L1, FASTKD3, RAD21, DNM1L, FASTKD2, CASP2, NUP62, DNAJA3, CYCS, UTP11, API5, TIA1, SETX, CYFIP2, MARCKSL1, STK3, UBE4B, BARD1, ANXA5, ZC3HC1, PSMC5, NIT1, B3GNT4, RASA1,
DEDD, DONSON, CUL1, ARF6, PTEN, CUL3, FBXO11, PDCD10, CSE1L, NDUFS1, HSPE1, BUB1B, STAMBP, TNFRSF21, RNF34, BAG4, EIF2AK2, TP53, SMARCD2, HDAC1, DIABLO, BIRC5, SON

Signature: Lymphoma_Dickens10_50genes
Supplementary Table 2b: Genes overexpressed in the gene expression signature
